Organism: Drosophila melanogaster
Source: Alliance of Genome Resources curated wild-type expression

Genes expressed here (2):
- L (Lobe): (embryonic stage 6, RNA in situ) PMID:28860209; (embryonic stage 6, transcript expression) PMID:28860209
- tll (tailless): (embryonic stage 6, in situ reporter) PMID:11731230

Further genes annotated to more specific terms (283):
Optix Shrm CG8788 bcd MESR3 neur vls mid comm2 CG8001 ASPP bnb disco kni ems odd Doc2 zfh2 grh Asciz CG9514 l(1)sc nod pnt TfIIFalpha
ab Cad74A Vdup1 Cyt-b5 ind D dlp CG13894 Pvf3 CG14427 btn CG9215 CG31909 CycE Gbs-70E milt numb Pfrx Sirt4 HGTX Hsp83 kn brv2 ry brwl
seq Dus2 CG8289 bmm chrb E2f1 Sec61beta gsb CG10479 Ttd14 corto ImpE2 CG10939 so lab comm CG42342 toc link CG13868 Alh tin tmod SoxN slp1
CG2915 Nek2 CG43394 Ppa RalGPS Ptr fkh btd CenG1A CG13653 smo zen Hmx pxb salm CG12420 Su(H) fj erm exd cnc net halo croc Btk
Lim1 CG43800 Doc1 BNIP3 CG7182 CG15696 knrl Invadolysin shn Dll Alp1 CG30431 Rac2 Nin chn Mes2 Lrch hbn p115 rib yellow-e3 sala Rx Mvd hb
run Bili Lac tkv Neu2 Gasp Svil fz2 CG17724 rst noc slp2 Dr DnaJ-1 Tre1 grim CenB1A CG12708 Delta kek5 sc mira trn Coop EloA
Ocho Mkp3 drl Adgf-A Myc bwa lov Sec22 Ndfip egr CG5346 hkb LManII DAT wg Pepck1 exex Atg18a phyl drongo path Pcl tld Ect3 MsrA
vnd GXIVsPLA2 tap CG1103 RhoGEF3 Septin5 pdm2 CG1663 aos ZnT63C insc Calx sktl ci for dan drm apt brat oc Ldh Thor esg pcs tup
Slimp rho nub eya D2hgdh bowl RanGAP Best2 Atet Elba1 dbo hry p130CAS pros Toll-6 Gsc Doc3 Lmx1a Tsp shg Ama scw toy zen2 mirr
Blimp-1 mfas bbg gt kel Kr danr E(spl)m5-HLH grnd CG13287 rdx CG7800 Egfr msps nuf retn gcm htl Oatp74D CG3097 lok Etl1 grn 18w CG8388
E5 CG32982 Ilp4 CG17786 Ndae1 rau S Meltrin Cdk7 CG10979 CG5532 Trim9 Lrt Nak Gpo1 Hacl siz CG3764 Awh Ance gukh fd102C jing Cyp6d5 Mitf
rad50 CG8654 Elba2 Six4 CG6983 Pka-C3 fd19B CG14711

Structure: anterior ectoderm anlage
Anlage that develops into the anterior ectoderm. It is found anterior to the dorsal, lateral and ventral regions of the ectoderm anlage and posterior to the anterior endoderm anlage at the cellular blastoderm stage, prior to gastrulation (Stathopoulos and Newcomb, 2020).
Identifier: FBbt:01000119
Parent terms: is a developing embryonic structure; is a anlage; part of ectoderm anlage
Child terms with annotated genes: clypeo-labral anlage in statu nascendi (26); central brain anlage in statu nascendi (224); foregut anlage in statu nascendi (76); visual anlage in statu nascendi (229); dorsal head epidermis anlage in statu nascendi (228); antennal anlage in statu nascendi (223); hypopharynx anlage in statu nascendi (9)
